Organism: Rattus norvegicus
Source: Gene Ontology annotations
Aspect: biological process
Evidence codes: IMP mutant phenotype

Genes annotated directly (1):
- Syt11 (synaptotagmin 11): involved in, IMP (occurs in neuron; occurs in dorsal root ganglion; occurs in hippocampal neuron) PMID:26589353

GO term: negative regulation of synaptic vesicle endocytosis
Any process that stops, prevents or reduces the frequency, rate or extent of synaptic vesicle endocytosis.
Identifier: GO:1900243
Synonyms: down regulation of synaptic vesicle endocytosis; down-regulation of synaptic vesicle endocytosis; downregulation of synaptic vesicle endocytosis
Parent terms: is a negative regulation of endocytosis; is a regulation of synaptic vesicle endocytosis; is a negative regulation of synaptic vesicle recycling
Regulates: negatively regulates synaptic vesicle endocytosis
